TIE1 (Homo sapiens): relations recorded in curated interaction databases

TIE1 interacts with ANGPT1 (BioGRID) [PMID 18593464]; ANGPT4 (BioGRID) [PMID 10051567]; CDC37 (IntAct) [PMID 25036637]; EZR (IntAct/BioGRID) [PMID 29568061]; FABP3 (IntAct) [PMID 31585087]; HNRNPF (IntAct/BioGRID) [PMID 30021884]; HSP90AA1 (BioGRID) [PMID 22939624]; HSP90AB1 (IntAct) [PMID 22939624]; KRT40 (IntAct/BioGRID) [PMID 25416956]; KRTAP10-8 (IntAct/BioGRID) [PMID 32296183]; LCP1 (IntAct) [PMID 31585087]; MDFI (IntAct/BioGRID) [PMID 19060904]; MTMR14 (IntAct/BioGRID) [PMID 28065597]; PIK3R1 (HPRD) [PMID 11865050]; PSG5 (IntAct/BioGRID) [PMID 21982860]; PTPN11 (HPRD) [PMID 10949653]; PTPRC (IntAct) [PMID 19167335]; PTPRG (IntAct) [PMID 19167335]; PTPRJ (IntAct) [PMID 19167335]; RBPMS (IntAct/BioGRID) [PMID 25416956]; TEK (BioGRID/HPRD) [PMID 10995770]; TRIP6 (IntAct/BioGRID) [PMID 32296183]; ZRANB1 (IntAct/BioGRID) [PMID 32296183].